Disease: autosomal dominant distal hereditary motor neuronopathy 2
Species: Mus musculus
Database: Alliance of Genome Resources disease annotations
Description: An autosomal dominant distal hereditary motor neuronopathy that is characterized by onset of slowly progressive distal limb weakness and atrophy with onset between 15 to 25 years of age and that has material basis in heterozygous mutation in the gene encoding heat-shock 22-kD protein-8 (HSPB8) on chromosome 12q24.
Identifier: DOID:0111206
Synonyms: autosomal dominant adult spinal muscular atrophy IIA; Charcot-Marie-Tooth disease, spinal, IIA; DHMN2A; distal hereditary motor neuronopathy type 2; distal hereditary motor neuronopathy type 2A; distal hereditary motor neuronopathy, type IIA
Parent terms: is a Charcot-Marie-Tooth disease type 2; is a autosomal dominant distal hereditary motor neuronopathy
Evidence codes: IEA electronic annotation; TAS traceable author statement

Associated genes (4):
- Hspb2 (heat shock protein family B (small) member 2): implicated via orthology, IEA based on Hsp67Bc (Dme)
- Hspb8 (heat shock protein family B (small) member 8): implicated, TAS (Hspb8<tm1Vti>) PMID:28780615 | implicated via orthology, IEA based on HSPB8 (Hsa)
- Cryaa (crystallin, alpha A): implicated via orthology, IEA based on Hsp67Bc (Dme)
- Cryab (crystallin, alpha B): implicated via orthology, IEA based on Hsp67Bc (Dme)
